Gene set: GOBP_NEGATIVE_REGULATION_OF_ACTIN_FILAMENT_DEPOLYMERIZATION
Species: Homo sapiens
Database: MSigDB 2026.2.Hs, GO biological process
Description: negative regulation of actin filament depolymerization
Exact source: GO:0030835

Members (38):
- TMOD2 (tropomodulin 2)
- RDX (radixin)
- VILL (villin like)
- TMOD4 (tropomodulin 4)
- GSN (gelsolin)
- CARMIL2 (capping protein regulator and myosin 1 linker 2)
- LIMA1 (LIM domain and actin binding 1)
- SWAP70 (switching B cell complex subunit SWAP70)
- TRIOBP (TRIO and F-actin binding protein)
- CAPZA3 (capping actin protein of muscle Z-line subunit alpha 3)
- TMOD1 (tropomodulin 1)
- CAPZB (capping actin protein of muscle Z-line subunit beta)
- ADD1 (adducin 1)
- ADD2 (adducin 2)
- CRACD (capping protein inhibiting regulator of actin dynamics)
- AVIL (advillin)
- ASB2 (ankyrin repeat and SOCS box containing 2)
- LMOD1 (leiomodin 1)
- CAPZA2 (capping actin protein of muscle Z-line subunit alpha 2)
- ADD3 (adducin 3)
- TWF2 (twinfilin actin binding protein 2)
- PLEKHH2 (pleckstrin homology, MyTH4 and FERM domain containing H2)
- SCIN (scinderin)
- CFL1 (cofilin 1)
- TWF1 (twinfilin actin binding protein 1)
- EPS8 (EGFR pathway substrate 8, signaling adaptor)
- VIL1 (villin 1)
- SVIL (supervillin)
- CAPG (capping actin protein, gelsolin like)
- PIK3CA (phosphatidylinositol-4,5-bisphosphate 3-kinase catalytic subunit alpha)
- CAPZA1 (capping actin protein of muscle Z-line subunit alpha 1)
- MTPN (myotrophin)
- WASHC2C (WASH complex subunit 2C)
- LMOD2 (leiomodin 2)
- FLII (FLII actin remodeling protein)
- LMOD3 (leiomodin 3)
- TMOD3 (tropomodulin 3)
- CARMIL1 (capping protein regulator and myosin 1 linker 1)
